Set: TG(20:3(5Z,8Z,11Z)/20:5(5Z,8Z,11Z,14Z,17Z)/22:4(7Z,10Z,13Z,16Z))
Species: Homo sapiens
Database: Harmonizome dataset HMDB Metabolites of Enzymes
Link: http://www.hmdb.ca/metabolites/HMDB51346
Set type: metabolite
Association: protein-metabolite associations by manual literature curation
Measurement: association by literature curation

Genes (34):
APOA1, APOA4, APOA5, APOB, APOC3, APOE, CD36, CEL, CES1, CETP, CPT1A, CPT1B, CPT2, DGAT1, DGAT2, LIPA, LIPC, LIPE, LIPF, LIPG, LPL, MGLL, MOGAT1, MOGAT2, MOGAT3,
MTTP, P4HB, PLB1, PNLIP, PNLIPRP1, PNLIPRP2, PNPLA3, PNPLA4, SLC27A1
